# PMC3112527 F3

Organism: Homo sapiens
Source: Enrichr library PFOCR Pathways 2023
Set type: genes read from a pathway figure of a published paper
Resource: https://pfocr.wikipathways.org/

Genes (9):
STAT3, GRB10, GRB7, GRB2, FRS2, SHANK3, SRC, DOK5, DOK4

Study: PMC3112527
